reticulophagy
Candida albicans SC5314, Gene Ontology annotations

The selective autohagy process in which parts of the endoplasmic reticulum are loaded into autophagosomes, delivered to the vacuole, and degraded in response to changing cellular conditions.

Identifier: GO:0061709
Synonyms: autophagy of the endoplasmic reticulum; autophagy of the ER; endoplasmic reticulum autophagy; ER autophagy; ER-phagy
Parent terms: is a macroautophagy
Aspect: biological process
Evidence codes: IBA biological aspect of ancestor; IEA electronic annotation

Genes annotated directly (1):
- ATG5: acts upstream of or within, IEA

Genes annotated directly: involved in, IBA (7):
- ATG1 (serine/threonine protein kinase)
- ATG11
- ATG9 (autophagy protein)
- CAALFM_C201310WA (uncharacterized protein)
- CAALFM_C403810WA (uncharacterized protein)
- SNX4 (Snx4p)
- SPO72 (Spo72p)
